Compounds and their targets, DrugCentral
Organism: Leishmania amazonensis

cianidanol: Arginase (O96394; pKi 6.22; enzyme)
quercetin: Arginase (O96394; pIC50 5.4; enzyme)
